Compound: LANTHANUM
Species: Homo sapiens
Database: DSigDB
Evidence: text mining of abstracts

Genes named with it (12):
- PTH (parathyroid hormone): PMID 19853547, 19853547, 20233740, 21962172, 21986491, 24885942
- TBX1 (T-box transcription factor 1): PMID 24817836, 21131125, 24769659, 24392745, 20372722
- FGF23 (fibroblast growth factor 23): PMID 24216259, 24885942, 24885942, 20631407, 20631407
- TRPC5 (transient receptor potential cation channel subfamily C member 5): PMID 23652155, 20390293, 22668831, 21753024, 21753024, 20233211
- OCLN (occludin): PMID 22882565, 24673182, 22748892, 22748892, 24625359, 23478501
- SLC7A1 (solute carrier family 7 member 1): PMID 23653318, 21787666, 22432269, 24753051, 22088330
- CYLD (CYLD lysine 63 deubiquitinase): PMID 24120925, 23057614, 22103223, 22462641, 24392745, 23421145
- PRDX2 (peroxiredoxin 2): PMID 22200946, 21471694, 21285322, 21753024, 19878667, 20233211
- TYRP1 (tyrosinase related protein 1): PMID 22200946, 24135298, 22668831, 21285322, 20233211, 20107083
- PR@: PMID 21753923, 22291491, 21330538, 22052769, 19946904, 23616205
- MPO (myeloperoxidase): PMID 23653318, 22246792, 19822184, 22432269, 22088330
- CASR (calcium sensing receptor): PMID 24705762, 20233740, 22310712, 22213182, 24625359, 24625359
